# hsa-miR-642a

Organism: Homo sapiens
Source: Harmonizome dataset TargetScan Predicted Nonconserved microRNA Targets
Set type: microRNA
Association: target gene-microRNA associations predicted using nonconserved miRNA seed sequences
Measurement: association by computational motif search

microRNA 642a. microRNAs (miRNAs) are short (20-24 nt) non-coding RNAs that are involved in post-transcriptional regulation of gene expression in multicellular organisms by affecting both the stability and translation of mRNAs. miRNAs are transcribed by RNA polymerase II as part of capped and polyadenylated primary transcripts (pri-miRNAs) that can be either protein-coding or non-coding. The primary transcript is cleaved by the Drosha ribonuclease III enzyme to produce an approximately 70-nt stem-loop precursor miRNA (pre-miRNA), which is further cleaved by the cytoplasmic Dicer ribonuclease to generate the mature miRNA and antisense miRNA star (miRNA*) products. The mature miRNA is incorporated into a RNA-induced silencing complex (RISC), which recognizes target mRNAs through imperfect base pairing with the miRNA and most commonly results in translational inhibition or destabilization of the target mRNA. The RefSeq represents the predicted microRNA stem-loop. [provided by RefSeq, Sep 2009] (NCBI Entrez Gene Database, 693227)

Genes (608):
AK9, NLGN4X, ERBB4, RGS3, NLRP5, FBXO38, BDH1, CXorf66, FAT3, USP49, LYZL1, PGM2L1, GCSAM, KAT2A, ZNF705A, STRAP, TMEM183BP, PGGT1B, FAM120C, METTL8, TMEM183A, ZNF25, ZNF37A, TENT4B, ASPH,
TRIM58, RFLNB, FIBIN, PCNP, AMD1, HPSE2, PTGFR, KCTD8, IL5, PSG1, R3HCC1L, HTR1F, LMO4, FCGR3B, TAFA4, DAB1, ARL13A, MYOZ1, PRMT2, WDCP, PRRG1, SLC5A5, UFM1, RAB40AL, CIAPIN1,
SLC7A2, PLPPR4, PPP1R14D, AK2, C1QTNF9, CDCA2, SMC2, WFDC12, B3GNT2, MARCHF1, ARID1B, PTK7, ALPK1, ARHGAP25, NQO1, PGAP1, ZBTB12, CTNNA2, GPLD1, C9orf40, RASSF6, PTGR3, MANBA, TBC1D26, ST8SIA1,
SYF2, GTF2H1, LOC100130451, SMCO3, PDCD6IP, ARIH1, RSL1D1, TRPM8, ALK, FCGR2B, DNAJB14, MTRFR, ARHGAP24, CYB5R1, KCNS1, SYCP2, SMOC1, GJA5, ADAMTSL1, XPA, LUZP1, CASP2, GEN1, EMC8, DGAT2L6,
PPARGC1A, GALNT7, XKR4, PTCHD4, GRAMD1C, HPGDS, ARHGAP39, PRKAB1, AMER1, HSP90B1, HSPA9, PATJ, TMEM81, CNNM4, STRADB, SACK1H, VSIG10, FAAP100, RBX1, DIDO1, COL12A1, HMOX1, DCAF16, ARPC5, SULT1C4,
AJUBA, LRRC38, MON2, SH3BGRL2, SPOCK2, WSCD1, TNFSF13, FBXO3, SYS1, TSPOAP1, PPP1R11, KALRN, CYP2A13, SIX1, RHOB, SPTSSB, APCDD1L, SLC26A9, RUFY3, CCR4, TNFSF12-TNFSF13, CDC14A, WDR82, RASSF10, FADS3,
CHST12, MYADM, STK16, COL17A1, INF2, DENND11, AQP12B, ISYNA1, USP12, ARL13B, AQP12A, CCR1, KLF5, BOC, ZNF549, WDR1, IGF2BP1, NIPAL4, MRC1, ROBO1, LTB4R, CIB2, ATP6V0E1, PURB, NEDD9,
SEZ6L2, NRIP2, ENTPD4, PAQR7, SORD, TMTC1, TYRP1, TASOR, IVD, PLP1, SEMA4B, TOB1, WDR83OS, KCNE1, GPX5, ZNF410, CACNA1E, ARLN, PNO1, SRP19, RETREG3, ACSL1, KLHL12, KRT77, LRRC55,
GLIPR1, RFTN1, PTEN, EFHC1, MICAL3, ZNF460, ZNF677, EPB41L4A, MSRB2, SOWAHA, CYP2A7, CYP2A6, DIPK2B, ZRANB1, SLC41A1, DTHD1, KRT85, GDF6, VTA1, KRT74, NKX3-1, SNX9, FRMD6, TUBB, HEPN1,
ASIC2, SFRP5, FLRT1, CWF19L2, SLC39A1, KLK3, INTS5, PPP3CA, OTUD7B, GDPD5, NKD1, PHKB, GGT6, NOTCH2NLA, IVL, PLEKHG4B, RNF157, THAP9, ITM2C, SLC7A6, SP8, FAXDC2, SBK3, ANAPC13, LINC02872,
SLC25A19, LAMP1, AOC3, CP, GNPAT, ACBD7, PREPL, PDE12, FAM227A, GRM1, RND2, FAM124A, DACT3, EPHB1, AQP2, GSTM3, CFAP58, CTSF, GFOD1, FXYD5, DLX1, MASP1, VWA5A, SLC60A1, COX15,
ASIC1, SPINT2, THY1, PCM1, PCDH10, IL20RB, JTB, TIFAB, TNFRSF13B, TMEM138, VAPA, BBS9, KCNE3, MYH15, KLHL22, SOX5, RP2, SLAIN2, GDF2, POFUT2, MYT1, RAB6C, PLP2, MPEG1, CPXCR1,
GCH1, ZNF831, CCDC144NL, NYNRIN, NMUR1, TACR1, CYP2C18, SLC25A16, GPANK1, HEPHL1, PCYOX1L, NUCKS1, CYRIA, PARD6G, NAPEPLD, MDM2, RGS4, PCDH11X, SLC26A2, EIF4B, ABHD10, ZNF787, ZNF142, RICTOR, LILRA1,
CRHR2, TRPM7, CHRAC1, IGHMBP2, EMX2, CREG1, PIGM, F2RL3, ARHGAP10, ARHGAP18, RBBP4, GRAP, C15orf62, STEAP3, MITF, NET1, PSME4, NECTIN1, PLA2G4D, FSHB, SLC49A4, RGL1, ANTXR1, LACC1, GINS3,
HPS1, KREMEN1, CYLD, TMIE, ZNF586, HIVEP3, MRS2, PLCXD3, ENPEP, AIG1, C5orf63, NFE2L1, BCO2, RTN3, ZDHHC5, C1orf226, NHLRC2, FREM2, DMP1, NCBP2, MAMSTR, AAMP, NCK2, DCAF8, LRIG1,
AKR1A1, TMEM86A, CLCN3, PTGS2, BMP1, MSI2, MFNG, LRIG2, CCDC186, SARM1, FBXL9P, SAE1, SGSM3, FZD5, RNFT2, CLP1, SMYD1, ARL11, RASL12, SLC25A28, DIPK2A, CHST15, ZBTB20, LINC01205, CTDSP2,
RNF185, POLE, DCTN5, PLEKHF1, H1-0, H2BW2, GAB2, MAN2A2, MAZ, TFPI, FAM168A, PRKCQ, TXNL4B, PHKA2, SLITRK1, XPNPEP2, GOLM2, COL20A1, ASAH1, PTGES2, DCLK1, STPG4, WWP2, RBFOX1, PIEZO2,
ATP10D, CRH, SCNN1G, NEUROD4, RMI1, QPCT, EAF1, DPP7, LMX1A, PFDN1, CR1, TMC8, LEMD2, CYP4F11, HOXB2, MYRF, FBXO9, NAA40, WNT4, ARHGAP11A, ZNF519, ARRDC3, MSX2, KNSTRN, ZNF367,
DLG2, OPRM1, PRR5L, ANKRD13B, ZKSCAN1, RIT1, SH3RF1, PDP1, UGDH, DZIP3, ATRNL1, BDKRB2, PTAFR, MYLK4, ESRRG, ANKFY1, NOLC1, FBLIM1, CSMD3, SEMA4F, LTN1, GAS1, BTN2A1, YPEL2, CLDN7,
POLE3, EIF4H, GBP5, NCDN, BCL9, MAP4, GREB1, KCNA4, PLEKHA6, HFE, FAM20A, PTPRN2, STXBP4, KRT38, PCDH19, CDH24, VSIR, KIAA1549L, SMAD1, FLCN, PGM3, SP6, ETS2, PRCP, M6PR,
EDA, EPSTI1, NFX1, RASSF2, NUAK1, MCM9, PTPN7, TFIP11, ADAM33, FBXL8, GIMAP4, CRY2, GAB4, MACF1, PITPNM2, DDX55, SUSD5, PTPRG, TTC7B, NRP2, EMCN, HERC5, PROS1, ZNF350, IST1,
SLC29A3, ARL17A, MEGF11, DHX33, ZNF234, ASB16, C14orf119, RAB6D, PHF19, SEC62, WNT8A, XPNPEP3, IFT46, ZFYVE26, KCTD13, TTC4, CCNI2, SHROOM4, RGS6, RAX2, LNPK, POLL, PSMG4, PDCD2, HOXD8,
KRT222, ZNF543, TMEM18, COL5A1, RAB22A, ASTN1, NEURL1B, RAP1GAP, LINC02902, BTN2A2, ESF1, MYO3B, C2CD2, ACSM2B, MROH9, GPR4, CD2AP, SELE, CNNM2, SCARA5, RAD18, BZW1, MATCAP1, NLRC3, NALCN,
CLEC5A, MCFD2, ACOX1, FLVCR2, GPR137B, POF1B, KIF4A, SEMA4G, IPO7, BTNL9, RHOV, CASP8AP2, SRP72, CACNG2, ERCC6L, SYT15, SMIM12, LSMEM1, TEX19, RMDN3, ADAMTS15, UBAC2, ABLIM3, RNF7, CAMK2A,
NCAM1, SEMA3A, JAKMIP2, VSNL1, ITIH6, LILRA5, CLSTN3, TXK

Link: http://www.targetscan.org/cgi-bin/targetscan/vert_70/targetscan.cgi?mirg=hsa-miR-642a
